# PD231441

Organism: Homo sapiens
Source: Probes & Drugs

Targets (5):
- AMPC: biochemical pActivity 6.2
- GPR55 (G protein-coupled receptor 55): biochemical pActivity 6.13
- HTT (huntingtin): biochemical pActivity 4.45
- MAPT (microtubule associated protein tau): biochemical pActivity 5.25
- RORC (RAR related orphan receptor C): biochemical pActivity 6.35
